# Tryptophan catabolism

Organism: Homo sapiens
Source: miEAA, miRPathDB Reactome mature

microRNAs (1):
hsa-miR-4781-5p
